# hypertrophic cardiomyopathy 6

Organism: Caenorhabditis elegans
Source: Alliance of Genome Resources disease annotations
Evidence codes: IEA electronic annotation

A familial hypertrophic cardiomyopathy that has material basis in heterozygous mutation in the gene encoding the gamma-2 regulatory subunit of AMP-activated protein kinase (PRKAG2).

Associated genes (1):
- aakg-1 (CBS domain-containing protein): implicated via orthology, IEA based on PRKAG2 (Hsa)

Identifier: DOID:0110312
Synonyms: CMH6; familial hypertrophic cardiomyopathy 6; PRKAG2-related cardiomyopathy
Parent terms: is a familial hypertrophic cardiomyopathy
